Organism: Caenorhabditis elegans
Source: Alliance of Genome Resources curated wild-type expression

Genes expressed here (2):
- egl-18 (Putative transcription factor egl-18): (Nematoda Life Stage, in situ reporter) PMID:11532911
- elt-6 (Transcription factor elt-6): (Nematoda Life Stage, in situ reporter) PMID:11532911

Structure: ABalaapaaal
embryonic cell
Identifier: WBbt:0005985
Parent terms: is a apoptotic cell; is a embryonic cell
